Organism: Homo sapiens
Source: GenCC gene-disease validity submissions

Genes (1):
- DRC1 (dynein regulatory complex subunit 1): moderate (autosomal recessive, Ambry Genetics); definitive (autosomal recessive, ClinGen) PMID:23354437 PMID:23715323; strong (autosomal recessive, Labcorp Genetics (formerly Invitae)) PMID:23354437 PMID:31270959; strong (autosomal recessive, G2P) PMID:23354437; 1 more

Disease: primary ciliary dyskinesia 21
Identifier: MONDO:0014123
